MAP2K5 (mitogen-activated protein kinase kinase 5)
Homo sapiens, KEA3, STRING.bind library

Content: physical partners from STRING

Interacting proteins (80):
FYN MAPK15 TXK CSK RALA ARAF KSR1 RAP1B PTK6 MAPK1 PPP2CA RAP2A REM1 ERAS PPP2CB MATK NRAS KRAS HRAS LCK JAK1 RIT1 MAP3K4 BRAF DIRAS3
FRK MAPK12 MAPK4 RAP2B YES1 GEM FGR RRAS SRC RAP2C JAK3 SRMS MAPK13 MAP3K3 RAB12 RASL11B LYN RRAS2 RAP1A MAPK3 RHEBL1 DIRAS1 RASD2 BTK RASD1
HCK TEC TYK2 MAP3K2 MAPK7 RERGL DIRAS2 RASL12 ITK RERG RHEB A1BG-AS1 RIT2 RASL10B RALB CPLANE2 RASL11A REM2 RRAD RAF1 BLK MRAS BMX JAK2 MAPK11
ARRB1 RASL10A MAPK6 MAPK14 KSR2
